# microcytic anemia

Organism: Caenorhabditis elegans
Source: Alliance of Genome Resources disease annotations
Evidence codes: IEA electronic annotation

An anemia that is characterized by a low normal mean corpuscular volume (MCV) (less than 80 fL) and is defined by the presence of small, often hypochromic, red blood cells in a peripheral blood smear.

Associated genes (1):
- dyn-1 (Dynamin): implicated via orthology, IEA based on Dnm2 (Mmu)

Further genes annotated to more specific terms (40):
abtm-1 abts-4 aco-1 apl-1 bcl-11 cpi-1 cpi-2 crt-1 cua-1 dhcr-7 dnj-15 elt-1 fpn-1.1 fpn-1.2 glb-14 glb-34 glrx-5 gpx-3 gpx-4 gpx-5 gsr-1 gst-10 gst-23 hbs-1 hpo-31
hsp-6 lars-2 mec-6 mys-1 pezo-1 poml-2 poml-3 poml-4 pus-1 smf-1 smf-3 trt-1 vab-1 xnp-1 yars-2

Identifier: DOID:11252
Synonyms: Anemia, Hypochromic Microcytic, with Defect in Iron Metabolism; IRIDA; Iron-Handling Disorder, Hereditary; Iron-Refractory Iron Deficiency Anemia; Pseudo-Iron-Deficiency Anemia; TMPRSS6-RELATED CONDITION
Parent terms: is a anemia
Child terms with annotated genes: hypochromic microcytic anemia (21); thalassemia (18); hemolytic disease of the fetus (3); sideroblastic anemia (9)
